intraciliary transport
Homo sapiens, Gene Ontology annotations

The bidirectional movement of large protein complexes along microtubules within a cilium, mediated by motor proteins.

Identifier: GO:0042073
Synonyms: intraflagellar transport; intraflagellar transport involved in cilium organization; intraflagellar transport involved in microtubule-based flagellum organisation
Parent terms: is a transport along microtubule; part of cilium organization
Child terms with annotated genes: intraciliary anterograde transport (23); intraciliary retrograde transport (22); intraciliary transport involved in cilium assembly (7)
Aspect: biological process
Evidence codes: IBA biological aspect of ancestor; IDA direct assay; IEA electronic annotation; IMP mutant phenotype; ISS sequence or structural similarity; NAS non-traceable author statement

Genes annotated directly (18):
- CILK1 (ciliogenesis associated kinase 1): involved in, ISS; IBA; IEA
- DAW1 (dynein assembly factor with WD repeats 1): acts upstream of or within positive effect, ISS
- DYNC2I1 (dynein 2 intermediate chain 1): involved in, IEA
- FUZ (fuzzy planar cell polarity protein): involved in, NAS PMID:27158779
- IFT122 (intraflagellar transport 122): involved in, IMP PMID:29220510
- IFT25 (intraflagellar transport 25): involved in, IEA
- IFT27 (intraflagellar transport 27): involved in, IMP PMID:25443296; IEA; ISS; IBA
- IFT46 (intraflagellar transport 46): involved in, IEA; ISS; IBA
- IFT56 (intraflagellar transport 56): involved in, ISS; IEA
- IFT74 (intraflagellar transport 74): involved in, IEA
- IFT81 (intraflagellar transport 81): involved in, IEA; IBA
- INTU (inturned planar cell polarity protein): involved in, NAS PMID:27158779
- KIF3B (kinesin family member 3B): involved in, IMP PMID:32386558
- RABL2B (RAB, member of RAS oncogene family like 2B): involved in, IMP PMID:28625565
- RPGR (retinitis pigmentosa GTPase regulator): involved in, ISS; IBA
- TUB (TUB bipartite transcription factor): acts upstream of or within, IDA PMID:28154160
- WDPCP (WD repeat containing planar cell polarity effector): involved in, NAS PMID:27158779
- WDR35 (WD repeat domain 35): involved in, IMP PMID:29220510

Genes annotated directly: involved in, IBA (11):
- DYNC2I2 (dynein 2 intermediate chain 2)
- IFT172 (intraflagellar transport 172)
- IFT52 (intraflagellar transport 52)
- IFT54 (intraflagellar transport 54)
- IFT57 (intraflagellar transport 57)
- IFT70A (intraflagellar transport 70A)
- IFT70B (intraflagellar transport 70B)
- IFT88 (intraflagellar transport 88)
- LCA5 (lebercilin LCA5)
- LCA5L (lebercilin LCA5 like)
- MAK (male germ cell associated kinase)

Complexes and other annotated entities (1):
- CPLANE complex: involved in, NAS PMID:27158779

Further genes annotated to more specific terms (25):
DYNLL1 IFT38 WDR19 DYNLL2 TTC21B DYNLT3 DYNLRB2 IFT80 SSX2IP IFT22 CEP131 IFT140 DYNC2H1 GRK2 IFT20 TTC21A DYNLRB1 IFT43 TULP3 ARRB1 GPR45 DYNLT1 DYNLT2B DYNC2LI1 PCM1
